# cellular response to ionizing radiation

Organism: Dictyostelium discoideum
Source: Gene Ontology annotations
Aspect: biological process
Evidence codes: IBA biological aspect of ancestor

Any process that results in a change in state or activity of a cell (in terms of movement, secretion, enzyme production, gene expression, etc.) as a result of a ionizing radiation stimulus. Ionizing radiation is radiation with sufficient energy to remove electrons from atoms and may arise from spontaneous decay of unstable isotopes, resulting in alpha and beta particles and gamma rays. Ionizing radiation also includes X-rays.

Genes annotated directly (1):
- rad9 (component of 9-1-1 complex): involved in, IBA

Identifier: GO:0071479
Synonyms: cellular response to ionising radiation; cellular response to ionizing radiation stimulus
Parent terms: is a response to ionizing radiation; is a cellular response to radiation
